# SNU-407

Organism: Homo sapiens
Source: Harmonizome dataset COSMIC Cell Line Gene Mutation Profiles
Set type: cell line
Association: gene-cell line associations by mutation of gene in cell line
Measurement: gene mutation by data aggregation

cell line derived from large_intestine (Cancer Cell Line Encyclopedia)

Genes (2962):
AAAS, ABCA1, ABCA12, ABCA13, ABCA2, ABCA4, ABCA6, ABCA7, ABCB1, ABCB4, ABCB5, ABCB6, ABCC2, ABCC4, ABCC5, ABCC9, ABCD3, ABCF1, ABCF2, ABCG1, ABCG4, ABHD10, ABHD17C, ABI1, ABI3,
ABI3BP, ABLIM2, ABTB3, ACACA, ACAD10, ACAD8, ACADS, ACAN, ACAP2, ACE, ACER1, ACP3, ACSM2B, ACTN1, ACTR6, ACVR1, ACVR1B, ADAM11, ADAM15, ADAMDEC1, ADAMTS12, ADAMTS13, ADAMTS17, ADAMTS18, ADAMTS20,
ADAMTS4, ADAMTS5, ADAMTS7, ADAMTSL1, ADAMTSL2, ADAMTSL3, ADAP1, ADARB1, ADARB2, ADAT3, ADCY10, ADCY3, ADCY4, ADCY6, ADGB, ADGRA3, ADGRB3, ADGRF5, ADGRG3, ADGRG4, ADGRL1, ADGRL3, ADGRV1, ADH7, ADNP,
ADRA2A, ADRA2C, ADRB1, ADSS1, AEBP1, AFF1, AFG3L2, AGA, AGBL1, AGBL4, AGER, AGO2, AGO4, AGTPBP1, AHDC1, AHNAK, AHNAK2, AHSG, AIFM1, AIFM2, AIFM3, AJAP1, AK1, AK8, AKAP1,
AKAP13, AKNAD1, AKR7A2, ALDH1A3, ALDH1L2, ALDH6A1, ALDH8A1, ALG10B, ALK, ALMS1, ALS2CL, AMER3, AMHR2, AMIGO3, ANAPC2, ANGPT1, ANGPTL1, ANGPTL3, ANGPTL4, ANK1, ANK2, ANK3, ANKAR, ANKRD11, ANKRD16,
ANKRD18A, ANKRD20A4P, ANKRD23, ANKRD26, ANKRD30B, ANKRD44, ANKS1B, ANKS3, ANO2, ANO5, ANO6, ANO7, ANXA13, ANXA3, ANXA4, ANXA7, AOC3, AOX1, AP1G1, AP1M1, AP2A2, AP3B1, AP3D1, AP4B1, APAF1,
APBA1, APBA2, APBB1IP, APBB2, APCS, APLP1, APOB, APOBEC1, APOBEC3A, APOBEC3F, AQP9, ARAP1, ARFGAP2, ARFGAP3, ARFGEF2, ARFGEF3, ARHGAP11A, ARHGAP15, ARHGAP17, ARHGAP19, ARHGAP21, ARHGAP24, ARHGAP25, ARHGAP30, ARHGAP31,
ARHGAP33, ARHGAP4, ARHGAP45, ARHGAP6, ARHGEF17, ARHGEF38, ARHGEF40, ARID1B, ARID2, ARID5B, ARIH1, ARL6IP6, ARMC2, ARMC6, ARMC8, ARMC9, ART5, ARVCF, ASAH2, ASAP2, ASAP3, ASB14, ASB2, ASB6, ASCC1,
ASCC2, ASCC3, ASGR1, ASIC2, ASNSD1, ASPHD1, ASPM, ASPN, ASPSCR1, ASTL, ASTN2, ASXL1, ATAD2B, ATAD3B, ATAD5, ATAT1, ATE1, ATF6B, ATF7IP, ATG4D, ATG7, ATG9A, ATIC, ATL1, ATN1,
ATOSA, ATP10B, ATP11A, ATP13A4, ATP1A1-AS1, ATP1A2, ATP1A3, ATP2A2, ATP2B2, ATP2C2, ATP4A, ATP6AP1, ATP8B1, ATP8B2, ATP8B3, ATP9B, ATRX, ATXN1, ATXN2, AURKAIP1, AURKB, AVIL, AVPR1B, AXL, B3GALNT1,
B3GALT4, B3GALT6, B3GAT2, B3GNT3, B3GNT5, B3GNT9, B4GALNT3, B4GALT3, BACH2, BAIAP3, BANK1, BAP1, BAZ1A, BBS1, BBS2, BCAN, BCAR3, BCL11B, BCL9, BCL9L, BCLAF1, BCOR, BCR, BDP1, BEND6,
BEST1, BEST4, BFAR, BHMT, BICD2, BIRC5, BLTP1, BLTP3A, BLTP3B, BMAL1, BMP1, BMP8B, BMPR2, BOK, BOLA3, BPGM, BRAF, BRAT1, BRICD5, BRINP2, BRWD3, BSDC1, BSN, BTBD16, BTBD7,
BTBD8, BTBD9, BUB1B, C1QBP, C1QL1, C2CD2L, C3, C3AR1, C5, C6, CA13, CABIN1, CACFD1, CACNA1B, CACNA1C, CACNA1F, CACNA1G, CACNA1I, CACNA1S, CACNG5, CADPS2, CALCOCO1, CALU, CAMK1G, CAMKV,
CAMSAP2, CAMTA1, CAMTA2, CAND1, CANX, CAPN10, CAPN12, CAPN6, CARM1, CARMIL1, CARMIL2, CASD1, CASKIN1, CASP10, CASP8, CAST, CASTOR1, CASZ1, CATSPERD, CAVIN1, CBFB, CBX2, CBX6, CBX8, CCBE1,
CCDC102B, CCDC107, CCDC116, CCDC125, CCDC127, CCDC14, CCDC142, CCDC144A, CCDC149, CCDC17, CCDC175, CCDC18, CCDC191, CCDC73, CCDC88A, CCHCR1, CCKAR, CCN4, CCNE1, CCNP, CCNQ, CCT3, CCT4, CCT7, CD109,
CD163, CD180, CD1D, CD1E, CD6, CD68, CD84, CD93, CDADC1, CDC20, CDC25C, CDC42BPB, CDC42EP1, CDC50B, CDC6, CDC7, CDC73, CDCA2, CDH1, CDH10, CDH18, CDH2, CDH23, CDH6, CDH8,
CDHR1, CDHR2, CDK10, CDK11B, CDK13, CDK18, CDK9, CDON, CDS2, CDT1, CDYL, CEACAM18, CELA1, CELA3A, CELSR1, CELSR3, CENPB, CENPE, CENPF, CEP112, CEP120, CEP162, CEP164, CEP170, CEP192,
CEP250, CEP95, CEPT1, CFAP184, CFAP65, CFHR3, CHCHD3, CHCHD5, CHCHD7, CHD1, CHD2, CHD7, CHD8, CHEK2, CHM, CHMP2A, CHP2, CHPF2, CHRM2, CHRM4, CHRNA2, CHRNA4, CHRNA5, CHRNB1, CHST10,
CHST15, CHST2, CHST3, CHST5, CHST6, CHST8, CHTOP, CIC, CILK1, CILP, CISH, CIT, CLASP1, CLASP2, CLCA1, CLCF1, CLCN1, CLCN2, CLCN6, CLDN17, CLDN6, CLDND1, CLEC16A, CLEC18A, CLEC2A,
CLEC4C, CLEC4G, CLECL1, CLGN, CLIC5, CLIP3, CLMN, CLPTM1L, CLPX, CLRN2, CLSTN2, CLU, CLVS2, CMYA5, CNGA4, CNNM1, CNOT1, CNOT12, CNOT2, CNOT3, CNP, CNR2, CNTN1, CNTN5, CNTNAP2,
CNTNAP5, CNTRL, COBL, COBLL1, COG1, COG5, COL11A1, COL12A1, COL15A1, COL17A1, COL18A1, COL20A1, COL22A1, COL28A1, COL2A1, COL4A1, COL4A3, COL4A5, COL5A2, COL6A2, COL7A1, COL9A1, COLEC12, COMMD10, COMT,
COPA, COPG1, COPS2, COPS9, COQ8B, CORIN, CORO1B, CORO2A, COX16, CPA4, CPAMD8, CPAP, CPEB2, CPM, CPNE2, CPNE4, CPNE5, CPT1C, CPXM1, CR1, CRB1, CRIM1, CRIPT, CRISPLD1, CRK,
CRNKL1, CROT, CRTC2, CRYBB2, CRYBG2, CRYGD, CRYZ, CRYZL1, CS, CSDE1, CSH1, CSH2, CSMD1, CSMD2, CSMD3, CSN1S1, CSN2, CSPG5, CST2, CSTF3, CTBP2, CTCF, CTCFL, CTDP1, CTIF,
CTNNA2, CTNNB1, CTTN, CTU2, CUBN, CUL1, CUL7, CUL9, CUX2, CWC22, CWF19L2, CWH43, CXADR, CXCL8, CXCR2, CXCR4, CYB5D2, CYFIP1, CYP11B1, CYP1A2, CYP1B1, CYP21A2, CYP26B1, CYP27C1, CYP2B6,
CYP2D6, CYP2E1, CYP2W1, CYP4A11, CYP4A22, CYP4F3, CYP7B1, DAAM1, DAB1, DAB2IP, DACH1, DACH2, DAG1, DAGLB, DAO, DBF4, DBH, DBN1, DCAF1, DCAF4L2, DCAF5, DCDC1, DCDC2, DCHS2, DCLK3,
DCPS, DCST2, DCSTAMP, DCTN4, DDI1, DDR1, DDX17, DDX19A, DDX27, DDX31, DDX51, DDX52, DDX56, DDX60L, DEAF1, DECR1, DEFB115, DEK, DENND10, DENND11, DENND3, DENND4A, DENND5A, DEPTOR, DGCR2,
DGCR8, DGKA, DGKB, DGKD, DGKH, DHRS11, DHRS9, DHX34, DHX35, DHX38, DHX8, DIP2C, DIPK1C, DISP1, DLAT, DLC1, DLG1, DLG5, DLGAP2, DMBT1, DMD, DMGDH, DMRT1, DMRT3, DMTF1,
DNAAF1, DNAAF11, DNAAF5, DNAH1, DNAH10, DNAH11, DNAH12, DNAH14, DNAH17, DNAH2, DNAH3, DNAH5, DNAH7, DNAH8, DNAH9, DNAI1, DNAJA2, DNAJB11, DNAJC1, DNAJC17, DNAJC21, DNAJC5B, DNAJC6, DNAJC7, DNAJC9,
DNASE2, DNER, DNM1, DNMT3A, DNMT3B, DNMT3L, DNPEP, DNTTIP2, DOCK11, DOCK2, DOCK3, DOCK5, DOCK6, DOCK9, DOK1, DOT1L, DPP3, DPP6, DPP9, DPT, DPY19L3, DPYD, DRAP1, DRC2, DRC5,
DRG1, DROSHA, DSC1, DSC2, DSCAM, DSP, DST, DUOX1, DUS1L, DUSP16, DUSP26, DUSP5, DVL3, DYNC1H1, DYNC2H1, DYNC2I2, DZIP1L, DZIP3, E2F2, EAPP, EBNA1BP2, ECD, ECI1, ECSIT, EDEM2,
EEF1DP1, EEF1G, EEF2, EEF2KMT, EEFSEC, EFEMP2, EFHC1, EFR3B, EGFR, EGR3, EHBP1, EHMT1, EHMT2, EID2, EIF2A, EIF2AK4, EIF3B, EIF3C, EIF4G1, EIF4G3, EIF5B, EIPR1, ELAC2, ELAVL1, ELFN1,
ELOA3P, EMC1, EML5, ENAH, ENO4, ENPP6, ENPP7, ENTPD3, ENTPD7, ENTR1, ENTREP3, EP300, EPB41L1, EPB41L3, EPB42, EPC2, EPHA2, EPHA6, EPHA7, EPHA8, EPHB1, EPHB2, EPO, EPOR, EPPK1,
EPS8L3, EPX, ERAP1, ERBB3, ERBB4, ERCC4, ERCC6, ERF, ERO1B, ESPL1, ESRP1, ESS2, ESYT2, ETHE1, ETV2, ETV4, EVC, EVI5L, EVPL, EVX1, EXOC2, EXOC3, EXOC3L4, EXOC7, EXOSC9,
EXT1, EXTL3, EYA4, EYS, EZR, F2RL1, FABP1, FADS6, FAHD2B, FAIM, FAM111B, FAM117B, FAM135B, FAM13B, FAM171B, FAM178B, FAM180A, FAM184B, FAM186B, FAM193A, FAM89A, FAN1, FANCA, FANCC, FANCG,
FANCM, FAS, FASN, FASTKD4, FAT1, FAT2, FAT3, FAT4, FBF1, FBN1, FBN2, FBN3, FBXL5, FBXO30, FBXW10, FBXW5, FBXW7, FBXW9, FCN1, FCN2, FEM1A, FERMT3, FGA, FGD3, FGD6,
FGF7, FGFBP1, FGFRL1, FHOD1, FHOD3, FIBP, FICD, FILIP1, FILIP1L, FKBP10, FKBP15, FKBP8, FLG, FLG2, FLII, FLNA, FLNC, FLRT1, FLRT2, FLYWCH1, FMN2, FMNL3, FMO2, FNBP1, FNBP4,
FNDC8, FNTB, FOLH1B, FOXA1, FOXI1, FOXJ3, FOXN2, FOXP1, FOXP3, FOXR2, FOXRED1, FOXRED2, FPGT, FPR1, FPR2, FRA10AC1, FRAS1, FREM2, FREM3, FRMD5, FRMPD2, FRMPD3, FRY, FSCN3, FUT1,
FUT2, FUT6, FUT9, FXR1, FYB1, FYRD1, GABBR2, GABRB1, GABRD, GAGE10, GAL3ST4, GALE, GALK1, GALNT14, GALNT3, GALNT9, GAN, GANC, GAPDHS, GAPVD1, GARIN4, GAS2L2, GAS7, GATA3, GATA5,
GATC, GATD1, GBF1, GBP7, GCAT, GCN1, GCNT7, GCSH, GDPD3, GEMIN5, GET4, GFAP, GFRA2, GGA2, GGNBP2, GHITM, GIGYF1, GIGYF2, GIMAP1, GIMAP8, GIPR, GIT2, GJA1, GJA8, GJB5,
GLDC, GLI1, GLI3, GLIS3, GLO1, GMPS, GNAZ, GNB2, GNE, GNPTAB, GNPTG, GOLGA2P5, GOLGA3, GOLGA6C, GOLGA8IP, GOLGB1, GOPC, GP6, GPANK1, GPATCH1, GPATCH4, GPATCH8, GPC5, GPR132, GPR146,
GPR156, GPR39, GPR52, GPRASP3, GPRC5C, GPRIN2, GPRIN3, GPX5, GRAMD4, GREB1, GRIA4, GRIN2A, GRIN3B, GRINA, GRK4, GRM1, GRM2, GSDMA, GSG1, GSN, GSTA3, GTF2F1, GTPBP1, GTPBP2, GTSE1,
GUCA2B, GUCY1B1, GUCY2C, GXYLT1, GYPC, GYPE, H1-2, H3-3B, H3-4, H3C3, H3C6, HABP4, HADHA, HAGH, HAND2, HAS1, HAUS5, HBP1, HBS1L, HCK, HCN3, HDAC4, HDAC9, HEATR5A, HEBP1,
HECA, HECTD3, HECW2, HELQ, HELZ2, HERC1, HERC2, HERC5, HERC6, HES1, HEXB, HIC1, HIC2, HIP1R, HIPK2, HIVEP3, HLA-A, HLA-C, HLA-DRB5, HLX, HMBS, HMCN1, HMG20B, HMGCS1, HMGN1,
HMOX2, HNRNPH2, HNRNPR, HNRNPU, HOGA1, HOXA3, HOXB2, HOXD9, HPCAL4, HPS4, HRNR, HS1BP3, HS3ST6, HS6ST2, HSD17B3, HSP90AB1, HSPA12A, HSPA13, HSPA14, HSPH1, HTR3E, HTR5A, HTR7, HTRA4, HTT,
HYDIN, HYKK, IARS2, ICAM3, ICAM5, ICE1, IDE, IDO2, IFIT1B, IFT172, IFT81, IGBP1, IGF2, IGF2BP1, IGF2BP2, IGF2BP3, IGFBP3, IGFBP5, IGFN1, IGSF10, IGSF3, IGSF9, IKBKE, IKZF4, IKZF5,
IL12B, IL1RAP, IL1RN, IL21R, IL22RA1, IL9, IMPDH1, IMPDH2, IMPG1, IMPG2, INCA1, INCENP, INF2, INO80, INPP1, INPP4B, INPP5J, INSRR, INTS1, INTS5, IPO11, IPPK, IQCC, IQCN, IQGAP1,
IQGAP2, IQGAP3, IQSEC3, IRF3, IRS1, IRS2, IRX2, IRX6, ISG20, ISLR, ITGA3, ITGAV, ITGB4, ITIH3, ITK, ITPR2, ITPR3, ITPRIPL2, ITSN1, ITSN2, JADE1, JAK3, JAKMIP1, JMJD4, JMJD7,
JMJD7-PLA2G4B, JPH2, KALRN, KANK1, KAT6A, KATNIP, KBTBD12, KBTBD2, KBTBD7, KCMF1, KCNA10, KCNA3, KCNA4, KCNAB2, KCNC1, KCND2, KCNF1, KCNH7, KCNJ12, KCNK1, KCNK16, KCNMA1, KCNMB3, KCNN4, KCNQ2,
KCNQ3, KCTD18, KCTD19, KCTD3, KDM2B, KDM3B, KDM4B, KDM6B, KDR, KIAA0232, KIAA0408, KIAA0753, KIAA1143, KIAA1191, KIAA1217, KIAA1549, KIAA1958, KIAA2013, KIF13B, KIF16B, KIF18B, KIF20A, KIF21A, KIF26B, KIF2B,
KIF2C, KIF5B, KIFBP, KIR3DL1, KIR3DL2, KIR3DX1, KIRREL2, KLF7, KLHDC7A, KLHDC8B, KLHL1, KLHL11, KLHL2, KLHL21, KLHL23, KLHL30, KLHL4, KLHL6, KLK1, KMT2C, KMT2D, KMT5B, KNTC1, KPNB1, KPRP,
KRABD3, KRAS, KRIT1, KRT13, KRT14, KRT31, KRT37, KRT38, KRT7, KRT72, KRT8, KRT83, KRTAP1-3, KRTAP12-2, KRTAP13-1, KRTAP9-2, KRTAP9-9, KSR1, KTN1, KYNU, L2HGDH, LAD1, LAMA2, LAMA3, LAMA5,
LAMB1, LAMB2, LAMB4, LAMTOR5, LANCL2, LAPTM4B, LARGE2, LARP1, LARP4B, LARS2, LASP1, LAT2, LAX1, LCE1C, LCK, LCORL, LCP1, LDLR, LDLRAP1, LFNG, LGR5, LHX8, LIG3, LILRA6, LILRB2,
LIMCH1, LIN28B, LIN54, LIPA, LIX1L, LLGL2, LMAN1, LMAN1L, LMBRD2, LMNA, LMNTD1, LMO4, LMO7, LMOD2, LMTK1, LMTK3, LOC81691, LONP1, LONRF1, LOXHD1, LPAR2, LPCAT4, LPP, LRATD1, LRBA,
LRCH1, LRCH3, LRFN2, LRIG3, LRIT1, LRP1B, LRP2, LRP5, LRP6, LRP8, LRRC15, LRRC17, LRRC2, LRRC32, LRRC37A3, LRRC41, LRRC47, LRRC56, LRRC8A, LRRIQ1, LRRIQ3, LRRIQ4, LRRK1, LRRK2, LRRN2,
LRSAM1, LSM14A, LTBP1, LTBP2, LTBP4, LTK, LUZP1, LYPLA2, MACF1, MACROH2A2, MAGEA11, MAGI1, MALT1, MAMDC4, MAML2, MAML3, MAMLD1, MAN1B1, MAN1C1, MAN2A1, MAN2A2, MAN2C1, MANBA, MAOB, MAP1A,
MAP1B, MAP3K10, MAP3K11, MAP3K14, MAP3K21, MAP4, MAP4K4, MAP9, MAPK8IP1, MAPT, MARCO, MARK2, MARK3, MAST2, MAT2B, MATN1, MATN2, MAVS, MB21D2, MBD2, MBD5, MBD6, MBLAC2, MBP, MBTPS1,
MC5R, MCC, MCHR2, MCM10, MCM3AP, MCM8, MCTP2, MDC1, MDN1, ME3, MEAK7, MECR, MED1, MED12L, MEF2D, MEGF6, MEGF9, METTL13, METTL25B, METTL6, MEX3B, MFAP3L, MGAT3, MGAT4A, MGAT4B,
MGAT4C, MGAT5, MIA2, MIA3, MIB1, MICAL2, MIDN, MINAR1, MIPEP, MKI67, MLH1, MLLT11, MLXIP, MMD, MME, MMEL1, MMP11, MMP13, MMP27, MMS22L, MNMIP1, MOB1B, MOB3A, MORC2, MORC3,
MOV10L1, MPP1, MPP2, MRPL36, MRPL41, MRPS17, MRS2, MS4A1, MSANTD4, MSH2, MSH3, MSLNL, MSR1, MT1B, MT4, MTAP, MTCL2, MTERF4, MTF1, MTG2, MTHFD1L, MTHFSD, MTMR12, MTMR3, MTMR4,
MTMR6, MTMR9, MTO1, MTR, MUC12, MUC16, MUC17, MUC4, MUC5AC, MUC5B, MUC6, MVP, MXRA5, MYADM, MYBBP1A, MYBL1, MYCBP2, MYH1, MYH10, MYH14, MYH15, MYH2, MYH6, MYH9, MYO10,
MYO15A, MYO18A, MYO18B, MYO19, MYO1C, MYO1D, MYO1E, MYO1H, MYO3B, MYO5A, MYO5C, MYO7A, MYO9B, MYOD1, MYOM3, MYOZ2, MYT1L, N4BP1, N4BP2, N4BP2L2, N4BP3, NAA25, NAA35, NAALAD2, NAB2,
NACC2, NADK, NADSYN1, NAF1, NALCN, NALF2, NAPA, NAV1, NAV3, NAXD, NAXE, NBAS, NBEA, NBPF10, NBR1, NCAN, NCAPD3, NCF2, NCF4, NCKAP5, NCOA1, NCOA2, NCOA5, NCOR1, NCOR2,
NDEL1, NDST1, NDST2, NDST4, NDUFA3, NDUFS1, NEB, NECAB2, NEDD4, NEFM, NEK6, NELFCD, NELL1, NEO1, NEU2, NFATC1, NFATC2, NFATC4, NFIB, NFIL3, NFIX, NFYA, NHLH1, NIBAN1, NIBAN2,
NID1, NIN, NIPA2, NIPAL2, NISCH, NIT2, NKRF, NLGN1, NLRP10, NLRP11, NLRP14, NLRP2, NLRP5, NLRP9, NMD3, NMT2, NOAZFP, NOC2L, NOC3L, NOL6, NOL8, NOP56, NOP58, NOS1, NOSTRIN,
NOTCH1, NOTCH2, NOTCH3, NOTCH4, NOX3, NOX4, NOX5, NOXRED1, NPAT, NPC1L1, NPEPL1, NPHP1, NPHP4, NPHS2, NPR1, NPR2, NR2C2, NR2E1, NRAP, NRG2, NRP1, NSD2, NSMAF, NSRP1, NSUN5,
NT5C2, NTF3, NTM, NTMT2, NUAK1, NUDCD1, NUDT13, NUDT18, NUDT19, NUMA1, NUP210, NUP210L, NUP214, NUP42, NUP85, NUP88, NUP98, NUTF2, NUTM2F, NWD1, NXF1, NXF3, NXPH2, OAS3, OAZ3,
OBI1, OBSCN, OC90, OCA2, OCSTAMP, ODAD4, ODAM, OGDHL, OGFOD1, OGT, OLFM4, OLFML1, OLFML2A, OLFML3, OPA1, OR10A2, OR10G4, OR10H1, OR10H2, OR10H5, OR10J1, OR10Q1, OR11G2, OR13A1, OR1A2,
OR2A12, OR2A2, OR2AE1, OR2D3, OR2G3, OR2L13, OR2T27, OR3A1, OR4C6, OR4N2, OR4S1, OR51B2, OR51H1, OR52A1, OR52M1, OR5I1, OR5K3, OR6A2, OR6C74, OR6K3, OR6N2, OR7D4, OR7G3, OR8J3, OR9G4,
ORM2, OSBP2, OSBPL10, OSBPL1A, OSGEP, OSGIN1, OSM, OTOG, OTOGL, OTUB1, OTUD4, OTUD4P1, OVCH1, OVCH2, OVGP1, OXCT2, P2RX2, P2RY11, P3H1, P4HB, PACRG, PACS1, PACSIN2, PACSIN3, PAK6,
PALB2, PALD1, PALM2AKAP2, PAN2, PANK1, PANK4, PANX1, PAPOLG, PAPPA2, PARD3B, PARD6G, PARP1, PARP12, PARP14, PARP4, PARP6, PARS2, PASD1, PATJ, PATL1, PAWR, PAX7, PAXBP1, PBRM1, PBX3,
PCBP4, PCDH10, PCDH12, PCDH15, PCDH17, PCDH18, PCDHA1, PCDHA10, PCDHA11, PCDHA12, PCDHA13, PCDHA2, PCDHA3, PCDHA4, PCDHA5, PCDHA6, PCDHA7, PCDHA8, PCDHA9, PCDHAC1, PCDHAC2, PCDHB10, PCDHB4, PCDHB7, PCDHG@,
PCDHGA11, PCDHGA2, PCDHGA4, PCDHGA7, PCDHGB2, PCDHGB6, PCK1, PCLO, PCMTD2, PCNP, PCNT, PCNX2, PCNX3, PCSK7, PDCD1, PDCD11, PDCD6IP, PDE1B, PDE3A, PDE3B, PDE4DIP, PDE6B, PDE7A, PDE8B, PDE9A,
PDGFA, PDIA2, PDIA4, PDLIM3, PDPR, PDS5A, PDS5B, PDXDC2P-NPIPB14P, PDZD2, PDZRN3, PEG3, PELO, PEPD, PER1, PER2, PER3, PEX5, PEX5L, PEX6, PFKM, PGAP1, PGAP2, PGBD1, PGBD2, PGBD4,
PHB2, PHC3, PHF10, PHF13, PHF19, PHF20, PHF20L1, PHF23, PHF6, PHKA2, PHKB, PHLDA1, PHLDB1, PHLDB2, PHLPP1, PHRF1, PI4KA, PIGK, PIGO, PIGT, PIH1D1, PIK3C2B, PIK3C3, PIK3CA, PIK3R1,
PIK3R2, PIKFYVE, PINK1, PIP4P2, PIP5K1B, PITPNM2, PITRM1, PITX2, PIWIL4, PKD1L1, PKD1L3, PKDCC, PKHD1L1, PKN2, PLA2G4F, PLA2G6, PLA2G7, PLA2R1, PLCB1, PLCB4, PLCD3, PLCD4, PLCE1, PLCG1, PLCG2,
PLCH2, PLCL1, PLD2, PLEC, PLEKHA6, PLEKHF2, PLEKHG3, PLEKHG5, PLEKHG6, PLEKHM3, PLG, PLK1, PLK3, PLPP3, PLPPR1, PLXNA1, PLXNA2, PLXNB1, PLXNB2, PLXNC1, PLXND1, PML, PMP2, PMPCA, PNLDC1,
PNLIP, PNPLA3, PODN, PODXL, POFUT3, POGK, POGLUT2, POGZ, POLD1, POLE, POLK, POLM, POLN, POLR1A, POLR1B, POLR1C, POLR1F, POLR1G, POLR2A, POLR2B, POLR2K, POLR3A, POLR3C, POLR3E, POM121,
POM121L2, POMT2, PON3, POR, POU5F1B, POU6F2, PPAN, PPAN-P2RY11, PPARD, PPAT, PPFIA3, PPFIA4, PPFIBP1, PPFIBP2, PPIE, PPIL2, PPIL6, PPIP5K2, PPL, PPP1R12C, PPP1R13B, PPP1R13L, PPP1R3A, PPP1R9A, PPP2R1A,
PPP2R5D, PPP4R3B, PPRC1, PRAG1, PRAM1, PRAMEF19, PRDM10, PRDM15, PRDM9, PREP, PREX1, PRICKLE3, PRKAA2, PRKACG, PRKAG2, PRKCB, PRKCE, PRKCSH, PRKD1, PRKD2, PRKDC, PRMT3, PROC, PRPF19, PRPF4,
PRR14, PRR14L, PRR15, PRR19, PRRC2A, PRRC2C, PRRT1, PRSS53, PRSS54, PRSS8, PRUNE2, PRX, PSD, PSME4, PTCH1, PTCH2, PTCHD3, PTGDS, PTGS2, PTK2B, PTPDC1, PTPN14, PTPN18, PTPN21, PTPRD,
PTPRH, PTPRJ, PTPRN2, PTPRT, PTS, PTTG1, PUM1, PUM2, PWWP2A, PXDN, PXK, PYCR3, PYGO1, QARS, QTMAN, R3HCC1L, RAB14, RAB17, RAB1B, RAB2A, RAB32, RAB34, RAB3IL1, RAB40AL, RAB40B,
RABEP1, RABGAP1L, RABGEF1, RAC3, RAD50, RAD51, RAG2, RAI1, RAI14, RALBP1, RALYL, RANBP10, RANBP17, RAP1GAP, RAPGEF1, RAPGEF5, RARA, RASAL2, RASGRF2, RASL10B, RBAK, RBBP5, RBBP6, RBM10, RBM28,
RBM38, RBM43, RBM44, RBM47, RBMX, RC3H2, RCAN3, RCE1, RCOR1, RCOR2, REC8, RECQL, RECQL4, REG4, RELB, RELL2, RELN, REN, REPS1, RERE, RETREG1, RETREG3, RETSAT, REV3L, RFX1,
RFX5, RGL1, RGL2, RGPD3, RGS1, RGS11, RGS12, RGS14, RGS16, RGS2, RGS22, RHBDF1, RHBDF2, RHBDL3, RHCE, RHOBTB2, RHPN2, RICTOR, RIF1, RILPL1, RIMBP3B, RIMS1, RIN3, RIPK1, RIPK2,
RIT2, RNASEH2B, RNASEL, RNF10, RNF13, RNF133, RNF151, RNF157, RNF17, RNF182, RNF183, RNF19B, RNF20, RNF213, RNF216, RNF220, RNF26, RNF31, RNF38, RNF40, RNF44, ROBO1, ROBO4, ROCK1, ROCK2,
ROR2, RPAP1, RPE65, RPH3A, RPL22, RPL31, RPL3L, RPRD2, RPS2, RPS25, RPS26P3, RPS6KA1, RPS6KA2, RPTOR, RRBP1, RRM2, RRN3, RRP15, RSPH1, RSPH6A, RTKN2, RTN1, RTN2, RTN4R, RUFY3,
RUFY4, RUNX1T1, RUSC1, RUVBL2, RXRG, RYR1, RYR2, S100G, SACK1A, SACK1F, SACK1H, SALL2, SAMD11, SAMD3, SASS6, SBF1, SBF2, SBK2, SCAF1, SCAF4, SCARF1, SCG3, SCLY, SCN11A, SCN1A,
SCN2A, SCN4A, SCN5A, SCNN1D, SCRIB, SCUBE2, SCYL1, SDCCAG8, SDK1, SDK2, SEC16A, SEC16B, SEC23B, SEC31B, SEMA3A, SEMA4B, SEMA4C, SEMA4D, SEMA4F, SEMA5A, SEMA6B, SENP6, SEPTIN3, SEPTIN5, SEPTIN6,
SEPTIN8, SERF2, SERPINA1, SERPINA5, SERPINB2, SERPINB7, SERPINC1, SERPINE1, SERPINF2, SESN2, SETD1A, SETDB2, SGCB, SGF29, SGIP1, SGK1, SGSM2, SGSM3, SH2B1, SH2D5, SH3BGRL, SH3BP5L, SH3KBP1, SH3PXD2A, SH3PXD2B,
SH3RF3, SHANK1, SHARPIN, SHBG, SHCBP1L, SHD, SHMT2, SHQ1, SHROOM1, SHTN1, SI, SIAE, SIGLEC1, SIGLEC12, SIGLEC16, SIK3, SIM1, SIN3A, SIN3B, SIPA1L1, SIPA1L3, SIRT4, SIRT5, SIX1, SIX3,
SKAP1, SKIC2, SKOR1, SLAMF7, SLC11A2, SLC12A1, SLC12A4, SLC12A5, SLC12A7, SLC13A4, SLC13A5, SLC15A2, SLC16A12, SLC16A2, SLC16A4, SLC16A6, SLC16A7, SLC17A1, SLC18A1, SLC18A3, SLC1A5, SLC22A1, SLC22A23, SLC22A5, SLC23A1,
SLC23A2, SLC24A3, SLC25A18, SLC25A24, SLC25A32, SLC25A37, SLC25A45, SLC25A5, SLC25A51, SLC26A3, SLC26A4, SLC26A6, SLC26A7, SLC26A8, SLC27A1, SLC27A4, SLC29A4, SLC2A1, SLC2A13, SLC2A3, SLC30A2, SLC30A3, SLC32A1, SLC34A1, SLC35F1,
SLC36A1, SLC37A1, SLC38A10, SLC39A14, SLC39A5, SLC3A2, SLC41A1, SLC43A3, SLC44A2, SLC44A3, SLC45A4, SLC47A2, SLC4A2, SLC4A3, SLC4A5, SLC50A1, SLC5A10, SLC5A12, SLC5A4, SLC6A19, SLC6A5, SLC7A11, SLC7A4, SLC7A7, SLC7A9,
SLC8A1, SLC9A2, SLC9A5, SLC9A8, SLCO1B3, SLCO1B7, SLCO2B1, SLCO3A1, SLCO4C1, SLFN5, SLFNL1, SLIT3, SMARCA2, SMARCA4, SMARCAD1, SMARCE1, SMC1A, SMC5, SMCR8, SMG1, SMG5, SMG7, SMO, SMTNL2, SMURF1,
SNAI2, SNAPIN, SNCAIP, SNED1, SNRNP35, SNRNP40, SNRPC, SNX15, SNX29, SNX9, SOAT1, SOBP, SOCS6, SOHLH2, SON, SORBS2, SORBS3, SORCS1, SORL1, SOS2, SOWAHB, SOX6, SP100, SP140, SPAG1,
SPAG16, SPATA13, SPATA2L, SPATA31A3, SPATA31D1, SPATA31D4, SPATC1, SPDYE3, SPEG, SPHKAP, SPMAP2, SPNS3, SPOP, SPRTN, SPRYD4, SPTA1, SPTAN1, SPTBN2, SPTBN5, SPTLC1, SPZ1, SRCAP, SREK1IP1, SRGAP2, SRL,
SRP19, SRRM2, SRSF2, SRSF7, SSC5D, SSH1, SSH2, SSRP1, SSTR4, SSX5, STAB1, STAC, STAG1, STAG3, STAM, STAMBPL1, STARD5, STARD9, STAT3, STAT5B, STAU1, STAU2, STK32B, STK35, STK36,
STK38, STK40, STON2, STRA6, STRADA, STRC, STX10, STX6, STXBP1, STXBP2, STYXL2, SUGP2, SULF1, SULF2, SULT4A1, SUPT16H, SUPT3H, SUPT5H, SURF6, SUSD1, SUSD2, SUZ12, SV2B, SVEP1, SVIL,
SVOPL, SWT1, SYCP2, SYCP2L, SYDE1, SYN1, SYN2, SYNE1, SYNE2, SYNPO2, SYS1, SYT14, SYT15, SYT2, SYT6, SZT2, TAAR8, TAF1, TAF1C, TAF1L, TAF3, TAF6L, TAFA3, TAGLN, TANC1,
TANC2, TANGO6, TAP2, TAPT1, TARS1, TAS2R14, TAS2R40, TAS2R43, TAS2R46, TATDN2, TBATA, TBC1D14, TBC1D9B, TBL1XR1, TBP, TBX18, TBX4, TBX6, TC2N, TCEAL4, TCEAL6, TCF12, TCF7, TCF7L2, TCP10L,
TCP11L1, TCTN1, TCTN2, TDP1, TDRD1, TDRD5, TDRKH, TECPR1, TECRL, TEDDM1, TEK, TEKT1, TEKT4, TEKT5, TENM1, TENT5B, TEP1, TERF1, TET3, TEX14, TFAP2A, TFAP2B, TFDP1, TFIP11, TFPT,
TFR2, TG, TGFB2, TGFBR1, TGM3, TGM5, TGOLN2, THAP4, THBD, THEMIS, THOC1, THOP1, THSD7A, THSD7B, THUMPD2, TIAM2, TICAM1, TIE1, TIGD6, TIMCC, TINAGL1, TJP3, TKT, TLCD3B, TLE1,
TLE2, TLE4, TLL1, TLN1, TLN2, TM4SF5, TM6SF2, TM7SF3, TM9SF1, TMC3, TMC4, TMC7, TMED2, TMED6, TMEM101, TMEM109, TMEM115, TMEM119, TMEM131L, TMEM132C, TMEM132E, TMEM174, TMEM181, TMEM184A, TMEM25,
TMEM255B, TMEM39A, TMEM39B, TMEM63B, TMEM67, TMEM94, TMEM95, TMOD3, TMPRSS15, TMPRSS5, TMPRSS7, TMPRSS9, TMTC1, TMX4, TNC, TNFAIP3, TNFRSF10D, TNFRSF1B, TNFRSF6B, TNFRSF8, TNK1, TNKS2, TNNI3K, TNR, TNRC6A,
TNRC6B, TNRC6C, TNS2, TNXB, TOM1, TOM1L1, TONSL, TOP1MT, TOP2A, TOX4, TP53, TP53BP1, TP63, TP73, TPH2, TPM2, TPR, TPSD1, TPTE2, TRAF1, TRAM2, TRAPPC10, TRAPPC5, TRAPPC9, TRERF1,
TRIB3, TRIM17, TRIM2, TRIM24, TRIM28, TRIM33, TRIM45, TRIM64C, TRIM66, TRIM71, TRIM8, TRIM9, TRIO, TRIOBP, TRIP11, TRMT10C, TRMT2A, TRPA1, TRPC1, TRPC3, TRPC4, TRPC7, TRPM3, TRPM4, TRPM8,
TRPV2, TRPV3, TRRAP, TSC2, TSC22D1, TSC22D4, TSGA10, TSHR, TSHZ3, TSKS, TSPAN10, TSPAN2, TSPYL6, TSSK1B, TSSK3, TSSK6, TTBK2, TTC13, TTC16, TTC21A, TTC21B, TTC29, TTC3, TTC39C, TTC7B,
TTF1, TTF2, TTLL11, TTLL13, TTLL5, TTLL6, TTN, TUBB1, TUBB2A, TUBB6, TUBGCP3, TUBGCP4, TUBGCP6, TULP2, TULP4, TUT4, TXLNB, TXNDC11, TXNDC15, TXNRD3, TYRP1, UACA, UAP1L1, UBE3B, UBE4B,
UBQLN4, UBR3, UBR4, UBR5, UBTF, UBXN2A, UFSP1, UGT1A7, UGT2A3, UGT2B10, ULBP3, ULK1, ULK2, ULK4, UNC13A, UNC13B, UNC13D, UNC50, UNC5A, UNC79, UNC93A, UPF1, URGCP, UROC1, USF1,
USP1, USP19, USP24, USP31, USP35, USP42, USP6, UTP14C, UTP25, UTP4, UTRN, UTY, UVSSA, VAMP2, VANGL1, VARS1, VASH2, VASP, VAV1, VAV3, VCAM1, VCAN, VCP, VEPH1, VIT,
VPS13B, VPS13D, VPS16, VPS18, VPS39, VPS52, VRK3, VRTN, VSTM2B, VSTM4, VSX2, VWA5B2, VWF, WAS, WASF3, WASHC2C, WASL, WBP1, WBP11, WBP4, WDFY3, WDFY4, WDR36, WDR4, WDR54,
WDR55, WDR62, WDR7, WDR70, WDR76, WDR91, WDR97, WDTC1, WFDC3, WHRN, WIPF1, WNK2, WNK3, WNK4, WNT1, WNT3A, WRAP53, WSB1, WSB2, WSCD1, WTAP, WWC2, XAB2, XDH, XIRP2,
XPC, XPO4, XPO5, XPO7, XPR1, XRCC2, XRN1, XRN2, XYLB, XYLT1, XYLT2, YES1, YIPF5, YTHDF3, YY1AP1, ZAP70, ZBBX, ZBTB21, ZBTB22, ZBTB4, ZBTB41, ZBTB44, ZBTB46, ZBTB7A, ZBTB7B,
ZBTB9, ZC3H12C, ZC3H13, ZC3H15, ZC3H18, ZC3H4, ZC3H7A, ZC3H7B, ZCWPW2, ZDHHC12, ZDHHC14, ZDHHC17, ZDHHC20, ZDHHC24, ZEB2, ZFAND3, ZFAND4, ZFHX4, ZFP36L1, ZFP36L2, ZFP57, ZFPM2, ZFR, ZFR2, ZFYVE21,
ZHX2, ZHX3, ZIC1, ZIM2, ZKSCAN5, ZMYND8, ZNF112, ZNF124, ZNF136, ZNF148, ZNF177, ZNF195, ZNF20, ZNF205, ZNF208, ZNF211, ZNF217, ZNF22, ZNF222, ZNF23, ZNF234, ZNF239, ZNF24, ZNF253, ZNF26,
ZNF266, ZNF281, ZNF282, ZNF292, ZNF3, ZNF300, ZNF304, ZNF318, ZNF324B, ZNF333, ZNF354A, ZNF367, ZNF395, ZNF398, ZNF423, ZNF451, ZNF454, ZNF462, ZNF486, ZNF490, ZNF493, ZNF496, ZNF512B, ZNF516, ZNF517,
ZNF529, ZNF534, ZNF536, ZNF543, ZNF544, ZNF546, ZNF548, ZNF567, ZNF585A, ZNF592, ZNF594, ZNF598, ZNF600, ZNF606, ZNF618, ZNF623, ZNF624, ZNF625, ZNF626, ZNF628, ZNF629, ZNF646, ZNF658, ZNF664, ZNF678,
ZNF687, ZNF689, ZNF69, ZNF71, ZNF710, ZNF716, ZNF721, ZNF730, ZNF740, ZNF76, ZNF764, ZNF765, ZNF777, ZNF785, ZNF788P, ZNF793, ZNF799, ZNF827, ZNF829, ZNF831, ZNF860, ZNF862, ZNF878, ZNF98, ZNF99,
ZNG1A, ZNHIT1, ZP1, ZP2, ZPLD1, ZSCAN10, ZSCAN18, ZSCAN21, ZSCAN5A, ZSCAN9, ZSWIM3, ZSWIM6
